# mRNA cytidine N-acetyltransferase activity

Organism: Aspergillus nidulans FGSC A4
Source: Gene Ontology annotations
Aspect: molecular function
Evidence codes: IBA biological aspect of ancestor

Catalysis of the reaction: a cytidine in mRNA + acetyl-CoA + ATP + H2O = ADP + an N(4)-acetylcytidine in mRNA + CoA + H+ + phosphate.

Genes annotated directly (1):
- ANIA_00247 (ribosome biosynthesis protein KRE33): enables, IBA

Identifier: GO:0106162
Parent terms: is a N-acetyltransferase activity; is a catalytic activity, acting on a nucleic acid
